# YBX1 (Y-box binding protein 1)

Organism: Homo sapiens
Source: ChEA3 tissue library, cervix
Content: genes co-expressed with the factor in samples of this tissue

Co-expressed genes (300):
EIF5A, NDUFS6, CLTA, PTMS, NDUFA8, CDKN2A, MYDGF, PFN1, TRAPPC1, ZNF428, ATP5IF1, ECHS1, SSNA1, HDGF, SNX12, FKBP2, RPL8, HNRNPF, PDAP1, NSDHL, GET3, ENDOG, C19orf53, HNRNPAB, NUDC,
BASP1, NME1, SF3A1, MZT2B, NUDT1, SURF2, MRPL37, WBP11, CFL1, CDIP1, SIX2, ERI3, CCDC34, STRAP, G6PD, SSRP1, RRS1, U2AF2, SRM, HSPBP1, SART1, PRELID1, AURKAIP1, EMC7, PHB1,
AP1S1, LAGE3, METTL13, SNRNP25, NELFB, RPS11, MRPL28, NDUFB10, POLR2L, UBL7, NT5DC2, CCDC107, PEX14, STBD1, MRPL54, CCDC124, AP2S1, ATP6V0C, PLK1, RPL11, PSMB6, EDF1, NME2, PRPS1, GADD45GIP1,
PHF23, CCT3, KLHDC3, GNG13, UBE2M, TXNL4A, MRPS34, HNRNPUL1, RPA1, MRFAP1, FBL, POP7, PEMT, PRDX6, SLC25A23, CHCHD6, PSMC3, GTF2F1, C1orf53, MRPL12, GOLPH3, FSCN1, SAC3D1, SNU13, RPL19,
BCL7B, HSD17B10, FAM50B, PFDN2, TMEM109, TRIR, TFPT, NDUFS5, MRPS26, CCDC102A, PAF1, RNF187, POU3F2, PFDN6, ATP5MF-PTCD1, CLTB, ARF1, PRDX5, PPP4C, PPP2R1A, NABP2, FAM174A, RAB5C, PEBP1, GAR1,
POMGNT2, CSTF2, USF2, HNRNPM, CAPNS1, CDKN2C, TUBB, TSR3, DCTPP1, SDF2L1, BANF1, SPR, MRPL34, UQCRH, EXOSC4, PNKD, PRPF6, JOSD2, RBM42, TMED9, PDCD5, SAE1, MIF, DDX23, RTL8A,
BORCS6, THAP4, PAFAH1B3, UBTF, PSMC4, BEX3, LSM2, RP1-85D24.1, KHSRP, ARF5, PA2G4, PAGR1, SRP14, FOXM1, ATP5MF, THAP11, RTL8C, SOD1, ZNF777, PPP5C, PXMP2, KHDRBS1, COPS6, TSR2, ITPA,
TPM2, CLPTM1, TAF6, EMC6, PRCC, POLR2E, TKT, PIMREG, NRGN, APEX1, COX5A, TMED1, GALR2, PMF1, BIRC5, ROMO1, SSBP3, WBP1LP2, CHLSN, NDUFB7, FLOT2, MLF2, TUFM, NICOL1, SLX9,
RPL27, AC068134.10, PMVK, PPP2R5D, PPP1R14B, MRPL41, CDC34, SLC25A6, AIP, SAMM50, PRDX1, POLR2F, GPKOW, TUSC1, ERG28, CDK5, AC112497.1, GSK3A, HTATSF1, FKBP8, RUVBL2, LSM4, LMAN2, MRPL16, LINGO2,
RPS15, UBA52, SF3B2, NOC4L, TOMM34, C1QBP, SNRPD2, GNAS, MRPS24, EIF2AK1, AIFM1, ADISSP, RPS28, TOB1, HMGN5, TMEM160, PIERCE1, RPL3, SPATC1L, SF3B4, RNF5, COPE, MDH2, RPS5, ALKBH7,
DDX54, FTSJ3, CDC20, NOC2L, TBCB, ZDHHC12, UBL4A, FOXO4, UBAC1, MPZ, CALR, RAB8A, TRMT112, XRCC6, RNASEK, SEPHS1, HNRNPA0, B4GALT2, EIF4H, TBCC, LSM7, CTU1, HNRNPUL2-BSCL2, TLX3, DNAJC11,
DOLPP1, CLPP, MIS18A, PES1, CXXC5, NHLH1, IDH3G, GOLIM4, HECTD3, EID2, DOHH, FMC1-LUC7L2, ADIPOR1, HSPB1, SGTA, MANF, PSMC5, ANP32A, NUCLEOLIN, HCN2, BRMS1, RAB35, FKBPL, REXO4, CBR1
